# GOBP_POSITIVE_REGULATION_OF_MAST_CELL_DEGRANULATION

Organism: Homo sapiens
Source: MSigDB 2026.2.Hs, GO biological process

positive regulation of mast cell degranulation

Members (12):
GATA2, SPHK2, PLA2G3, ADORA3, GAB2, SNX4, VAMP7, STXBP1, TAC1, VAMP8, GATA1, FGR

Exact source: GO:0043306
